# protein farnesylation

Organism: Mus musculus
Source: Gene Ontology annotations
Aspect: biological process
Evidence codes: ISO sequence orthology; ISS sequence or structural similarity

The covalent attachment of a farnesyl group to a protein.

Genes annotated directly (4):
- Aipl1 (aryl hydrocarbon receptor-interacting protein-like 1): acts upstream of or within, ISO
- Cox10 (heme A:farnesyltransferase cytochrome c oxidase assembly factor 10): acts upstream of or within, ISO
- Fnta (farnesyltransferase, CAAX box, alpha): involved in, ISS; ISO
- Fntb (farnesyltransferase, CAAX box, beta): involved in, ISS

Identifier: GO:0018343
Synonyms: protein amino acid farnesylation
Parent terms: is a protein prenylation
